Organism: Homo sapiens
Source: Harmonizome dataset Reactome Pathways 2024
Set type: pathway
Association: protein-pathway associations from curated pathways
Measurement: association by literature curation

Genes (9):
- GOT1 (glutamic-oxaloacetic transaminase 1)
- GOT2 (glutamic-oxaloacetic transaminase 2)
- MDH1 (malate dehydrogenase 1)
- MDH2 (malate dehydrogenase 2)
- SLC25A11 (solute carrier family 25 member 11)
- SLC25A12 (solute carrier family 25 member 12)
- SLC25A13 (solute carrier family 25 member 13)
- SLC25A18 (solute carrier family 25 member 18)
- SLC25A22 (solute carrier family 25 member 22)

Gene list: Malate-aspartate shuttle
The process of transferring reducing equivalents from the cytosol into the mitochondria; NADH is used to synthesise malate in the cytosol; this compound is then transported into the mitochondria where it is converted to oxaloacetate using NADH, the oxaloacetate reacts with gluamate to form aspartate, and the aspartate then returns to the cytosol to complete the cycle. (Gene Ontology, GO_0043490)
Link: https://reactome.org/PathwayBrowser/#/R-HSA-9856872
